# somite specification

Organism: Canis lupus familiaris
Source: Gene Ontology annotations
Aspect: biological process
Evidence codes: IEA electronic annotation

The process in which individual somites establish identity during embryogenesis.

Genes annotated directly (1):
- COBL (cordon-bleu WH2 repeat protein): involved in, IEA

Identifier: GO:0001757
Parent terms: is a segment specification; is a embryonic pattern specification; part of somitogenesis
